GOBP_MITOCHONDRIAL_RNA_METABOLIC_PROCESS
Homo sapiens, MSigDB 2026.2.Hs, GO biological process

mitochondrial RNA metabolic process

Exact source: GO:0000959

Members (64):
AARS2 ANGEL1 ANGEL2 C1QBP CDK5RAP1 DARS2 EARS2 ELAC2 FASTK FASTKD1 FASTKD2 FASTKD3 FASTKD4 FASTKD5 FOXO3 GARS1 GRSF1 GTPBP3 HSD17B10 KANSL1 KANSL3 KAT8 LRPPRC METTL4 METTL8
MRPL12 MTERF1 MTERF2 MTERF3 MTO1 MTPAP MTRES1 MYG1 NSUN4 OSGEPL1 PDE12 PNPT1 POLRMT PRKAA1 PRORP PTCD1 PUS1 REXO2 RPUSD4 SARS2 SLC25A33 SLIRP SUPV3L1 TARS2 TEFM
TFAM TFB1M TFB2M TRIT1 TRMT10C TRMT5 TRMT61B TRMU TRNT1 TRUB2 TWNK WARS2 YARS2 YRDC
